Intestine
Mus musculus, miEAA, Published specific tissue precursor

microRNAs (27):
mmu-mir-141, mmu-mir-143, mmu-mir-145a, mmu-mir-1898, mmu-mir-192, mmu-mir-1938, mmu-mir-194-1, mmu-mir-194-2, mmu-mir-28c, mmu-mir-3090, mmu-mir-3095, mmu-mir-31, mmu-mir-3108, mmu-mir-3154, mmu-mir-5623, mmu-mir-6347, mmu-mir-6349, mmu-mir-6403, mmu-mir-6412, mmu-mir-6919, mmu-mir-6923, mmu-mir-6950, mmu-mir-6993, mmu-mir-7005, mmu-mir-7033,
mmu-mir-7665, mmu-mir-8109
